# pontocerebellar hypoplasia type 1E

Organism: Caenorhabditis elegans
Source: Alliance of Genome Resources disease annotations
Evidence codes: IEA electronic annotation

A pontocerebellar hypoplasia type 1 characterized by onset shortly after birth of severe hypotonia and respiratory insufficiency with most patients dying within weeks of birth that has material basis in homozygous or compound heterozygous mutation in the SLC25A46 gene on chromosome 5q22.1.

Associated genes (1):
- slc-25A46 (Solute carrier family 25 member 46): implicated via orthology, IEA based on SLC25A46 (Hsa)

Identifier: DOID:0112330
Synonyms: PCH1E
Parent terms: is a autosomal recessive disease; is a pontocerebellar hypoplasia type 1
